Gene list: Holzgreve syndrome
Species: Homo sapiens
Database: Enrichr library Rare Diseases AutoRIF ARCHS4 Predictions
Set type: genes associated with a disease
Resource: https://amp.pharm.mssm.edu/geneshot/

Genes (200):
ADISSP, ADRA2C, ADRM1, AHCY, ALDOA, ALG3, AP2S1, APRT, ARL2, ATAD3A, ATP5F1B, ATP5MC1, ATP5MC2, ATP6AP1, AURKAIP1, AURKB, BANF1, BCAP31, BCKDK, BSG, C1orf122, C1QBP, CCDC124, CCDC86, CCT3,
CCT7, CDC20, CDKN2A, CDT1, CFL1, CHCHD2, COASY, COX5A, COX6A1, COX8A, CSNK2B, CXCL12, CYC1, DCTPP1, DDOST, DDT, DHCR7, DNPH1, DTYMK, DYNC2I2, E2F1, ECHS1, EDF1, EIF3I, EIF4EBP1,
EIF5A, EIF6, EMC6, ENO1, EXOSC4, FAM50A, FARSA, FDPS, G6PC3, GADD45GIP1, GCSH, GPC3, GPS1, GPX4, H2AX, HDHD5, HES4, HM13, HSD17B10, ISOC2, ISYNA1, KDELR1, LAGE3, LMAN2, LSM4,
LYPLA2, MAD2L2, MDH2, MDK, METTL26, MLF2, MRPL11, MRPL12, MRPL14, MRPL2, MRPL21, MRPL28, MRPL37, MRPL4, MRPL41, MRPL52, MRPS15, MRPS2, MRPS24, MRPS26, MRPS34, MTFP1, MZT2B, NAA10, NAXE,
NDUFA8, NDUFAB1, NDUFB10, NDUFB11, NDUFS6, NDUFS8, NEDD8, NHP2, NIPSNAP1, NMB, NME1, NME2, NME4, NOC4L, NPM3, NR2F6, NT5DC2, NUDC, PA2G4, PDIA6, PGAM1, PGK1, PHB1, PHGDH, PKMYT1,
POLD1, POLD2, POLR2E, POP7, PPIA, PPIB, PPP1R14B, PPP4C, PRDX1, PRDX2, PRDX4, PRELID1, PRMT1, PSMA7, PSMB1, PSMB7, PSMC3, PSMD8, PTBP1, PUF60, RAB34, RAC3, RAN, RANBP1, RBM42,
RNASEH2A, RPL18, RPL29, RPL36, RPL8, RPN2, RPS10, RPS15, RPS19BP1, RPS5, RTL8A, RUVBL2, SCAND1, SEC13, SELENOH, SIGMAR1, SIVA1, SLC25A1, SLC39A1, SMARCB1, SMS, SNRPA, SNRPB, SNRPC, SNRPD2,
SNRPD3, SRM, SRSF9, SSNA1, STOML2, STRA13, TECR, TIMM13, TK1, TMEM147, TMEM161A, TOMM40, TPI1, TRAP1, TUBG1, TUFM, TYMS, UBE2M, UBE2S, UQCRC1, VKORC1, WDR18, WDR77, YIF1A, ZMYND19
